Organism: Homo sapiens
Source: Harmonizome dataset DisGeNET Gene-Disease Associations
Set type: disease
Association: gene-disease associations curated from genetic association studies
Measurement: genetic association by data aggregation from genome-wide association and other genetic association studies

Genes (38):
ADAMTS2 ADGRV1 AFG3L2 ALDH18A1 ATAD1 ATP7A CHST14 COL1A1 COL3A1 COL5A1 COL5A2 CYP2C19 ECI1 FUT3 GLRA1 GLRB GPHN HLA-DMA IL12B LAGE3 NIPBL NUP107 NUP133 OSGEP PORCN
PTCH1 SLC2A10 SLC6A5 SMARCB1 SPECC1L TCF4 TGFB3 TNXB TP53RK TPRKB TUBB6 WDR4 WDR73

Gene list: Hiatal Hernia
Link: https://www.disgenet.org/browser/0/1/0/C3489393
